Gene set: Genes with Mutations in Cancer-Associated Histone Methylation
Species: Homo sapiens
Database: Enrichr library Elsevier Pathway Collection
Set type: genes taking part in a curated pathway
Resource: http://www.transgene.ru/disease-pathways/

Genes (15):
- SUV39H1 (SUV39H1 histone lysine methyltransferase)
- SUZ12 (SUZ12 polycomb repressive complex 2 subunit)
- KMT2D (lysine methyltransferase 2D)
- NSD3 (nuclear receptor binding SET domain protein 3)
- SMYD3 (SET and MYND domain containing 3)
- KMT2A (lysine methyltransferase 2A)
- NSD1 (nuclear receptor binding SET domain protein 1)
- MECOM (MDS1 and EVI1 complex locus)
- KMT2C (lysine methyltransferase 2C)
- PRDM1 (PR/SET domain 1)
- PRDM16 (PR/SET domain 16)
- NSD2 (nuclear receptor binding SET domain protein 2)
- PRDM2 (PR/SET domain 2)
- EZH2 (enhancer of zeste 2 polycomb repressive complex 2 subunit)
- PRDM12 (PR/SET domain 12)
